Disease: Xq25 microduplication syndrome
Species: Homo sapiens
Database: GenCC gene-disease validity submissions
Identifier: MONDO:0010507

Genes (1):
- STAG2 (STAG2 cohesin complex component): limited (x-linked, Ambry Genetics)
